DG(14:1n5/0:0/24:1n9)
Homo sapiens, Harmonizome dataset HMDB Metabolites of Enzymes

Link: http://www.hmdb.ca/metabolites/HMDB56141
Set type: metabolite
Association: protein-metabolite associations by manual literature curation
Measurement: association by literature curation

Genes (108):
- AGK (acylglycerol kinase)
- AKAP13 (A-kinase anchoring protein 13)
- ARAF (A-Raf proto-oncogene, serine/threonine kinase)
- ARHGAP29 (Rho GTPase activating protein 29)
- ARHGAP45 (Rho GTPase activating protein 45)
- ARHGEF2 (Rho/Rac guanine nucleotide exchange factor 2)
- ARHGEF28 (Rho guanine nucleotide exchange factor 28)
- AWAT1 (acyl-CoA wax alcohol acyltransferase 1)
- AWAT2 (acyl-CoA wax alcohol acyltransferase 2)
- BRAF (B-Raf proto-oncogene, serine/threonine kinase)
- CDC42BPA (CDC42 binding protein kinase alpha)
- CDC42BPB (CDC42 binding protein kinase beta)
- CDC42BPG (CDC42 binding protein kinase gamma)
- CDIPT (CDP-diacylglycerol--inositol 3-phosphatidyltransferase)
- CDS1 (CDP-diacylglycerol synthase 1)
- CDS2 (CDP-diacylglycerol synthase 2)
- CEL (carboxyl ester lipase)
- CHPT1 (choline phosphotransferase 1)
- CIT (citron rho-interacting serine/threonine kinase)
- DAGLA (diacylglycerol lipase alpha)
- DAGLB (diacylglycerol lipase beta)
- DEF8 (differentially expressed in FDCP 8 homolog)
- DGAT1 (diacylglycerol O-acyltransferase 1)
- DGAT2 (diacylglycerol O-acyltransferase 2)
- DGAT2L6 (diacylglycerol O-acyltransferase 2 like 6)
- DGKA (diacylglycerol kinase alpha)
- DGKB (diacylglycerol kinase beta)
- DGKD (diacylglycerol kinase delta)
- DGKE (diacylglycerol kinase epsilon)
- DGKG (diacylglycerol kinase gamma)
- DGKH (diacylglycerol kinase eta)
- DGKI (diacylglycerol kinase iota)
- DGKK (diacylglycerol kinase kappa)
- DGKQ (diacylglycerol kinase theta)
- GAL3ST1 (galactose-3-O-sulfotransferase 1)
- GMIP (GEM interacting protein)
- KSR1 (kinase suppressor of ras 1)
- KSR2 (kinase suppressor of ras 2)
- LIPC (lipase C, hepatic type)
- LIPE (lipase E, hormone sensitive type)
- LIPF (lipase F, gastric type)
- LIPG (lipase G, endothelial type)
- LPL (lipoprotein lipase)
- MOGAT1 (monoacylglycerol O-acyltransferase 1)
- MOGAT2 (monoacylglycerol O-acyltransferase 2)
- MOGAT3 (monoacylglycerol O-acyltransferase 3)
- MYO9B (myosin IXB)
- PCYT1A (phosphate cytidylyltransferase 1A, choline)
- PGS1 (phosphatidylglycerophosphate synthase 1)
- PITPNM1 (phosphatidylinositol transfer protein membrane associated 1)
- PLCB1 (phospholipase C beta 1)
- PLCB2 (phospholipase C beta 2)
- PLCB3 (phospholipase C beta 3)
- PLCB4 (phospholipase C beta 4)
- PLCD1 (phospholipase C delta 1)
- PLCD3 (phospholipase C delta 3)
- PLCD4 (phospholipase C delta 4)
- PLCE1 (phospholipase C epsilon 1)
- PLCG1 (phospholipase C gamma 1)
- PLCG2 (phospholipase C gamma 2)
- PLCH1 (phospholipase C eta 1)
- PLCH2 (phospholipase C eta 2)
- PLCZ1 (phospholipase C zeta 1)
- PLEKHM1 (pleckstrin homology and RUN domain containing M1)
- PLEKHM3 (pleckstrin homology domain containing M3)
- PLPP1 (phospholipid phosphatase 1)
- PLPP2 (phospholipid phosphatase 2)
- PLPP3 (phospholipid phosphatase 3)
- PNLIP (pancreatic lipase)
- PNLIPRP1 (pancreatic lipase related protein 1)
- PNLIPRP2 (pancreatic lipase related protein 2 (gene/pseudogene))
- PNLIPRP3 (pancreatic lipase related protein 3)
- PNPLA2 (patatin like domain 2, triacylglycerol lipase)
- PNPLA3 (patatin like domain 3, 1-acylglycerol-3-phosphate O-acyltransferase)
- PNPLA4 (patatin like domain 4, phospholipase and triacylglycerol lipase)
- PRKCA (protein kinase C alpha)
- PRKCB (protein kinase C beta)
- PRKCD (protein kinase C delta)
- PRKCE (protein kinase C epsilon)
- PRKCG (protein kinase C gamma)
- PRKCH (protein kinase C eta)
- PRKCI (protein kinase C iota)
- PRKCQ (protein kinase C theta)
- PRKCZ (protein kinase C zeta)
- PRKD1 (protein kinase D1)
- PRKD2 (protein kinase D2)
- PRKD3 (protein kinase D3)
- RAF1 (Raf-1 proto-oncogene, serine/threonine kinase)
- RAPGEF2 (Rap guanine nucleotide exchange factor 2)
- RASGRP1 (RAS guanyl releasing protein 1)
- RASGRP2 (RAS guanyl releasing protein 2)
- RASGRP4 (RAS guanyl releasing protein 4)
- RASSF1 (Ras association domain family member 1)
- ROCK1 (Rho associated coiled-coil containing protein kinase 1)
- ROCK2 (Rho associated coiled-coil containing protein kinase 2)
- SGMS1 (sphingomyelin synthase 1)
- SGMS2 (sphingomyelin synthase 2)
- SLC27A1 (solute carrier family 27 member 1)
- STAC3 (SH3 and cysteine rich domain 3)
- TNS2 (tensin 2)
- TRPC3 (transient receptor potential cation channel subfamily C member 3)
- TRPC6 (transient receptor potential cation channel subfamily C member 6)
- TRPC7 (transient receptor potential cation channel subfamily C member 7)
- UNC13A (unc-13 homolog A)
- UNC13B (unc-13 homolog B)
- UNC13C (unc-13 homolog C)
- VAV2 (vav guanine nucleotide exchange factor 2)
- VAV3 (vav guanine nucleotide exchange factor 3)
